# HP_RESPIRATORY_TRACT_INFECTION

Organism: Homo sapiens
Source: MSigDB 2026.2.Hs, Human Phenotype Ontology

Respiratory tract infection. An infection of the upper or lower respiratory tract. [https://orcid.org/0000-0002-0736-9199]

Members (871):
CD81, SBDS, TRAF3, TONSL, DNAH1, PLCG2, DPP9, DOCK8, DNAAF6, TNFRSF11A, LAMB3, CLCA4, STAG2, NHLRC1, IL2RB, ATP6V0A2, RAPSN, NFIX, NFKB1, SCN1B, CSF2RB, EMP2, KCNN4, FOXP1, RAC2,
DST, DNMT3B, LONP1, BORCS8, SLC35A1, TPM3, ASAH1, EHMT1, DLL3, ELANE, MYH6, MAP3K20, RFXAP, SLC34A2, DNAAF5, TMEM63B, MYSM1, KIF20A, SOCS1, GRHL3, SCN2A, FUT8, CFAP52, GBA1, PWAR1,
FCGR2A, NXN, PRKDC, CCDC22, FLI1, ECM1, IL7R, POLA1, TCEAL1, FMR1, UBA2, CFAP410, TCTN3, PLA2G6, TNFSF11, CDON, LGI1, UHRF1, NKX2-5, CCDC39, ARID2, PTPRO, GATA6, EXOSC9, DNAH7,
KNSTRN, KMT2D, HELLS, HGSNAT, PRIM1, MDM4, ARPC1B, SLC25A24, RNU6ATAC, RAC1, TIMMDC1, PTPN22, TBCE, H4C3, STX3, AK2, ICOS, SLC4A10, ODAD4, PRKCD, PLCH1, CTSA, TRAF3IP2, POGZ, COL11A2,
SMARCC2, HLA-DQA1, DDX59, COPZ1, DOCK2, PEX13, RNF125, NFE2L2, COL4A3, EDA, SOX17, GTF2I, FCSK, SMN1, RSPH1, IFT140, NECTIN1, ERCC6, GNS, PAFAH1B1, CFB, GAPVD1, SGSM3, PAK2, NUP160,
MYL9, IGHG2, MCM4, PSMB4, LIG1, SGCG, NAGLU, KATNIP, LAMB2, TBX6, PRTN3, LDB3, IDS, PTCH1, RPGR, AASS, IL2RG, PHIP, RFX5, DNAAF3, ACD, IL6ST, USP9X, SHROOM4, ZIC2,
NHEJ1, ARID1B, CYBC1, PCNT, IKZF2, FGF8, NBN, UFC1, ZAP70, LETM1, DNAJC30, CD79A, ARSB, PSMB8, ELFN1, DNAAF11, LTBP3, SLC9A3, UMPS, H4C5, IER3IP1, MCCC1, SNORD115-1, MALT1, EP300,
TSC2, SH2D1A, MKRN3, WRAP53, NPM1, SPINK5, ODAD1, DNAL1, TRIP4, IL17RA, IFT122, DAW1, PCGF2, LAMA5, FOXP2, SRP19, NGLY1, NHP2, FOCAD, POLR2A, ANKFY1, SFTPB, AVIL, ARID1A, ADA,
NUTM2B-AS1, NKX2-1, NPAP1, IGBP1, B3GALT6, RNF113A, SLC12A6, BLM, DNAAF1, RFC4, METTL27, PKHD1, ZMYND10, MYO1H, CARMIL2, IL12RB1, DNAH11, COL6A2, VPS33A, DRC1, CARD11, GNPTAB, PRPS1, NADK2, IRF2BP2,
JAK3, CRKL, SHH, NCF4, SMARCD1, TLL1, NOTCH2NLC, UNC13A, TSC1, COL13A1, CILK1, SMARCA2, ADA2, DBR1, SAMD9L, NOS1, RUNX2, TTC12, ARHGEF1, FOXP3, IL21, TBC1D24, SLC11A1, COLQ, CITED2,
PSMB9, NDUFC2, DYM, FANCF, DNAAF4, CFTR, ITGA7, TCIRG1, TECPR2, GALNS, FGF4, CFAP45, MDGA2, KCNA1, LRRC56, ATM, POLD1, SPI1, BLNK, CIROZ, FASTKD5, FBLN5, ISCA2, TRAC, GSN,
WDR35, MAN2B2, CD79B, MYO5A, IRAK4, PPFIA3, PSMD12, TRIP11, IFNGR1, FCGR3B, TYMS, PIGN, DNAI1, SPAG1, HPS6, DNAAF19, NUP205, MID1, CTC1, OAS1, TRPS1, TCF3, PANK2, SIAH1, PTCD3,
ALDH3A2, SYK, ACADVL, KRT5, NPHS2, ARPC5, UBE2A, RAI1, COL5A2, NFKBIA, DLL1, PLEC, ADNP, HK1, UGP2, DNAH5, IDH1, FCN3, SDCCAG8, NUP133, CEACAM3, DNM1L, HYDIN, STING1, RAB32,
HLA-DPA1, BTK, TSHZ3, PARN, GSTM3, IGLL1, PIK3R1, ZNF699, LAMA3, DZIP1L, KIAA0586, ASXL1, FBXO22, SASH3, SLC35C1, SNORD116-1, DPM2, TMEM270, FBXO11, WAC, UBB, NEUROD2, NFKB2, GTF2E2, FOXH1,
ODAD3, SLC46A1, RNU4ATAC, AP3B1, HLA-B, KAT6A, DRC4, SMARCA4, DEPDC5, TPM2, HLA-DPB1, USB1, SMARCE1, CTBP1, CARS1, ZNF668, IRF1, RAP1B, ERF, RSPH4A, NRAP, CTLA4, RTN2, LRP12, SREBF1,
HFE, CR2, GAA, ORC6, SLC37A4, IFIH1, REEP1, NIPBL, TAF1, PIGA, EXTL3, DRC2, BORCS5, RILPL1, USP26, ITCH, NDN, TAOK1, MTM1, AP3D1, LRBA, PEX1, SLC32A1, PPP1R21, MS4A1,
TARS1, SELENON, BCL10, SLC6A14, AFF4, CEBPE, IRF4, POLE, CLPB, BCL11A, ERCC3, UQCRH, STK36, IGSF3, IFT56, PIGQ, MDFIC, PDHA1, SERPINH1, ABCA12, MPLKIP, WDR83OS, GORAB, BACH2, HACD1,
LTBP4, POLD3, NEK10, ARSL, SUCLG1, NOP10, MBTPS2, DAAM2, SCN10A, GLB1, ZBTB7A, CACNA1C, FKBP6, SOX4, WAS, NODAL, ZNFX1, CD3G, RSPH3, CFAP221, AMOTL1, COL6A1, KANK2, IGKC, INPP4A,
WDR1, CTCF, PET117, CD19, SOX9, VPS35L, FMO3, LIG4, FOXJ1, DIP2B, TBX20, LCK, CD3D, FCGR3A, GATA4, LMNB1, CLCN7, CHAMP1, IL6R, ELF4, COL4A6, ACP5, SGSH, ITGA3, NCF2,
TAP1, SLC19A1, CD8A, TOP2B, NCF1, C1QB, PTCRA, IKBKG, NUP85, TPP2, SERPINA1, CFI, TNFRSF1A, CD55, TRPC6, KDM6B, NME5, LEPR, SNRPN, LAMTOR2, OCRL, TNNT2, GIPC1, ZNHIT3, MYL2,
MYH3, NUP107, CHD7, DPYSL5, PLVAP, COG4, DONSON, MASP2, TMEM94, IL21R, MIF, XPO1, HCK, MAPK1, MAGT1, FIG4, RAG2, GRM7, CCNO, HMOX1, TNFRSF9, SIX3, PLCE1, CBLB, ODAD2,
SDHD, ARHGDIA, HLA-DRB1, OCA2, PSMB10, NSD2, MCIDAS, MED25, PLG, CLIP2, CLEC7A, LRRC8A, CD4, FOXN1, EFEMP2, FGFR1, BCR, TBC1D8B, REL, CIITA, G6PC3, FAT4, ADAMTS3, P4HA2, EPM2A,
COL5A1, IKBKB, PGM3, PLD4, SCNN1G, C3, NOTCH2, KCNJ6, UNG, RASGRP1, CACNA1E, FBXO28, MAN2B1, ROR2, TFRC, TREX1, ALMS1, CFAP54, PIK3CG, IRF8, TBC1D23, INPPL1, CFAP74, SLC16A2, SPTBN4,
SLC25A22, RHOBTB2, PNKP, LRIF1, ABCD3, GUSB, NUDCD3, DDR2, DCTN4, ACTC1, CFAP298, GCLC, LYST, MGAT2, DNAJC21, MRAP, TET2, RSPH9, BUD23, IL2RA, NUP214, NEU1, SETBP1, SOX11, NDUFA6,
OFD1, SIM1, CRB2, PAX2, RFT1, DISP1, GMNN, VPS37D, MGP, RNH1, POLR3A, LTBP1, CD247, NTRK1, RFXANK, SCN9A, TYK2, GTF2IRD2, RIPK1, TRIM8, PIK3CD, PNP, TBX1, MYOD1, NME8,
KPTN, CPLX1, CDKL5, ABCA3, SLC41A1, CCBE1, SLC29A3, TAP2, NDC1, CD3E, CSF2RA, LAMC2, WASHC5, DOT1L, CYBA, RYR1, AGR2, TP73, MIR140, ITGAV, ERCC2, TGFB1, IGHM, ICOSLG, STAT1,
RAB3GAP2, TBL2, SIK1, TAPBP, TNFRSF13C, SLC1A4, DNAAF2, LAT, STIL, DSG1, ACBD6, GAS1, AGA, MAU2, GTF2H5, CYBB, FBXW7, STAT6, EGFR, RNU4-2, CEACAM6, SAMD9, CXCR4, MESP2, CD40LG,
NRAS, LEP, TOM1, TAFAZZIN, BAZ1B, XIAP, MED16, WFDC2, GNAO1, FLNA, TBCD, KAT6B, RANBP2, PLOD1, CREBBP, CTNNBL1, RMRP, CACNA1B, ELP1, MAGI2, SLC52A3, TRAIP, CAVIN1, CLXN, STX1A,
MSN, NUP37, CASK, STAT5B, EPG5, GATA2, IKZF1, EIF4H, VARS1, DNAJB13, FLT3LG, FLNC, CFAP300, MYD88, IL10RB, CARD10, NAE1, ALDH18A1, SLC26A9, SFTPC, TASP1, TNNI3, PMM2, NF1, ZNF341,
CORO1A, DYNC2I2, SMC1A, TNFRSF13B, MAGEL2, RNF168, SCNN1B, COQ8B, TMCO1, COG6, PEPD, GFM2, PSAP, ACTN4, KDM6A, ZBTB24, VPS51, PURA, GFI1, FUCA1, BRWD1, SLC26A2, NUP93, B2M, SEC61A1,
HYOU1, GLUL, CRIPTO, CCDC40, WT1, TERC, IL17RC, STAT3, SATB1, ATP6V0A1, GEMIN4, STIM1, BIRC3, SMARCD2, TTC7A, COL4A5, UNC119, GLI2, PYROXD1, PIGP, CD27, SCN11A, SMPD1, MYPN, HLA-DQB1,
STXBP2, NPHS1, SP110, EDNRA, DNAI2, RFC2, MEGF10, MYO1E, CTSC, TBK1, CD274, RBMX, CTPS1, ALPL, DPF2, OSTM1, WDR19, TIMM8A, ITPR3, CDCA7, CSPP1, TGIF1, TM2D3, NELFA, ATP6V1B2,
SNX10, ALG12, IL17F, SH3KBP1, PLP1, FCHO1, RMP64, MOCS3, GTF2IRD1, PIGG, AIRE, IVNS1ABP, AARS1, DCLRE1C, TERT, GLI3, ARX, TFG, CASP8, ANLN, MARS2, ACTA1, IDUA, KDM5C, MANBA,
TBC1D32, CHRM3, SMARCB1, IFT54, CD2AP, PEX5, INF2, HERC2, TINF2, SPEF2, ARHGAP24, DNAH9, MECP2, ALB, DKC1, EFL1, RTEL1, NFASC, IFNG, DMXL2, RFX7, TRIM37, PWRN1, SNAP29, STK4,
MTHFD1, JAGN1, GRIA1, ELN, USP18, UBAP2L, GAS2L2, CRLF1, PKP1, RAG1, RELB, AICDA, MAP3K14, LIMK1, IL27RA, SCNN1A, APOL1, GRIN1, LAMA2, DOCK11, EDARADD

Exact source: HP:0011947
